# PD089933

Organism: Homo sapiens
Source: Probes & Drugs

Targets (4):
- DRD1 (dopamine receptor D1): biochemical pActivity 4.57
- DRD2 (dopamine receptor D2): cellular pActivity 4.96
- DRD3 (dopamine receptor D3): cellular pActivity 4.89
- DRD4 (dopamine receptor D4): cellular pActivity 7.92
